Organism: Macaca mulatta
Source: Gene Ontology annotations
Aspect: biological process
Evidence codes: IEA electronic annotation; ISS sequence or structural similarity

Genes annotated directly (1):
- IL6 (interleukin 6): involved in, IEA; ISS

Genes annotated directly: involved in, IEA (7):
CCL5 NLK TGFB1 LIF MGAT5 IL7R NMI

Further genes annotated to more specific terms (25):
- CAMK2A (calcium/calmodulin dependent protein kinase II alpha)
- CRLF3 (cytokine receptor like factor 3)
- CSH2 (chorionic somatomammotropin hormone 2)
- CSH3 (chorionic somatommamotropin hormone 3)
- CSH4 (chorionic somatommamotropin hormone 4)
- CYP1B1 (cytochrome P450 family 1 subfamily B member 1)
- EP300 (E1A binding protein p300)
- ERBB4 (erb-b2 receptor tyrosine kinase 4)
- GH1 (growth hormone 1)
- GHR (growth hormone receptor)
- GHV (growth hormone variant)
- HES1 (hes family bHLH transcription factor 1)
- HES5 (hes family bHLH transcription factor 5)
- IFNL1 (interferon lambda 1)
- IL10 (interleukin 10)
- IL10RA (interleukin 10 receptor subunit alpha)
- IL26 (interleukin 26)
- IL5 (interleukin 5)
- KIT (KIT proto-oncogene, receptor tyrosine kinase)
- LEP (leptin)
- LOC718474 (growth hormone variant-like)
- NOTCH1 (notch receptor 1)
- PRL (prolactin)
- USP1 (ubiquitin specific peptidase 1)
- WDR48 (WD repeat domain 48)

GO term: positive regulation of receptor signaling pathway via STAT
Any process that activates or increases the frequency, rate or extent of receptor signaling pathway via STAT.
Identifier: GO:1904894
Synonyms: positive regulation of kinase activated-STAT cascade; positive regulation of kinase-STAT cascade; positive regulation of STAT signalling pathway; up regulation of kinase activated-STAT cascade; up regulation of kinase-STAT cascade; up regulation of STAT cascade
Parent terms: is a positive regulation of signal transduction; is a regulation of receptor signaling pathway via STAT
Regulates: positively regulates cell surface receptor signaling pathway via STAT
Child terms with annotated genes: positive regulation of receptor signaling pathway via JAK-STAT (27)
